Organism: Mus musculus
Source: Gene Ontology annotations
Aspect: biological process
Evidence codes: IBA biological aspect of ancestor; IDA direct assay; IEA electronic annotation; IMP mutant phenotype; ISO sequence orthology; ISS sequence or structural similarity

Genes annotated directly (38):
- Tnfrsf21 (tumor necrosis factor receptor superfamily, member 21): involved in, IMP PMID:11485735; IBA
- Il20rb (interleukin 20 receptor beta): acts upstream of or within, IMP (negatively regulates T cell proliferation) PMID:19124723
- Cebpb (CCAAT/enhancer binding protein beta): involved in, IDA PMID:16585579
- Dlg1 (discs large MAGUK scaffold protein 1): acts upstream of or within, IMP (negatively regulates T cell proliferation) PMID:17724087
- Shh (sonic hedgehog signaling molecule): acts upstream of or within, IMP (negatively regulates T cell proliferation) PMID:10981962 | involved in, IEA
- Cd274 (CD274 antigen): acts upstream of or within, IDA PMID:17016562 | involved in, IEA
- Glmn (glomulin, FKBP associated protein): involved in, ISS; IEA; ISO
- Pdcd1lg2 (programmed cell death 1 ligand 2): acts upstream of or within, IDA PMID:11224527; IDA PMID:17016562 | involved in, IEA
- Marchf7 (membrane associated ring-CH-type finger 7): acts upstream of or within, IMP PMID:15670816
- Cd276 (CD276 antigen): acts upstream of or within, IDA (negatively regulates T cell proliferation) PMID:12925852; IMP (negatively regulates T cell proliferation) PMID:12925852
- Ceacam1 (CEA cell adhesion molecule 1): acts upstream of or within, IMP (occurs in T cell) PMID:17081782
- Havcr2 (hepatitis A virus cellular receptor 2): involved in, IMP PMID:14556006
- Spn (sialophorin): acts upstream of or within, IMP PMID:15117976; IMP PMID:7566153; IMP PMID:9645617 | involved in, IMP PMID:17638845
- Pla2g2f (phospholipase A2, group IIF): acts upstream of or within, IDA PMID:16931517 | involved in, IBA
- Ndfip1 (Nedd4 family interacting protein 1): acts upstream of or within, IMP (negatively regulates T cell proliferation) PMID:17137798
- Il4i1 (interleukin 4 induced 1): involved in, ISS; ISO
- Pla2g5 (phospholipase A2, group V): involved in, IBA
- Clec4g (C-type lectin domain family 4, member g): acts upstream of or within, IDA PMID:19632227; IMP (negatively regulates T cell proliferation) PMID:23487419
- Arg1 (arginase, liver): involved in, IBA; IEA; ISO
- Scgb1a1 (secretoglobin, family 1A, member 1): acts upstream of or within, IDA (negatively regulates T cell proliferation) PMID:15356574
- Peli1 (pellino 1): acts upstream of or within, IMP (negatively regulates T cell proliferation) PMID:21874024
- Foxp3 (forkhead box P3): acts upstream of or within, IMP (negatively regulates T cell proliferation) PMID:16203996; IDA (negatively regulates T cell proliferation) PMID:16769892; IMP (negatively regulates T cell proliferation) PMID:16945588; IDA (negatively regulates T cell proliferation) PMID:17028180 | involved in, ISS; IEA; ISO
- Dlg5 (discs large MAGUK scaffold protein 5): involved in, ISS; IEA; ISO
- Pla2g2d (phospholipase A2, group IID): acts upstream of or within, IDA PMID:19564598 | involved in, IBA
- Pde5a (phosphodiesterase 5A, cGMP-specific): acts upstream of or within, IMP (negatively regulates T cell proliferation) PMID:17101732
- Ido1 (indoleamine 2,3-dioxygenase 1): acts upstream of or within, IMP (negatively regulates T cell proliferation) PMID:18077788
- Vsig4 (V-set and immunoglobulin domain containing 4): acts upstream of or within, IDA PMID:17016562 | involved in, IEA; IBA
- Zc3h12d (zinc finger CCCH type containing 12D): acts upstream of or within, IMP (negatively regulates T cell proliferation) PMID:24415781
- Tgfb1 (transforming growth factor, beta 1): acts upstream of or within, IMP (negatively regulates T cell proliferation) PMID:17481928
- Tnfrsf14 (tumor necrosis factor receptor superfamily, member 14 (herpesvirus entry mediator)): acts upstream of or within, ISO | involved in, ISO
- Btla (B and T lymphocyte associated): acts upstream of or within, IMP PMID:12796776; ISO | involved in, IEA; ISO
- Ihh (Indian hedgehog): involved in, IEA
- Foxj1 (forkhead box J1): involved in, IMP PMID:14963332
- Pawr (pro-apoptotic WT1 regulator): acts upstream of or within, IMP PMID:12970181
- Mad1l1 (MAD1 mitotic arrest deficient 1-like 1): acts upstream of or within, IDA PMID:11313860
- Il2ra (interleukin 2 receptor, alpha chain): acts upstream of or within, IMP PMID:12702495
- Ptpn6 (protein tyrosine phosphatase, non-receptor type 6): acts upstream of or within, IMP (negatively regulates T cell proliferation) PMID:9064344
- Slfn1 (schlafen 1): acts upstream of or within, IDA (negatively regulates T cell proliferation) PMID:18373498

Genes annotated directly: involved in, ISO (4):
H2-Aa Sftpd Ripor2 Ctla4

Genes annotated directly: involved in, IEA; ISO (4):
Sdc4, Vtcn1, Gpnmb, Ptpn11

Further genes annotated to more specific terms (26):
Crtam, Gnrh1, Tarm1, Erbb2, Rc3h1, Cd44, Lgals9, Btn2a2, Scrib, Laptm5, Cdkn2a, Bmp4, Xcl1, Cd24a, Prkar1a, Twsg1, Cblb, Lrrc32, Zbtb7b, Arg2, Prnp, Vsir, Tmem131l, Casp3, Itch,
Slc4a2

GO term: negative regulation of T cell proliferation
Any process that stops, prevents or reduces the rate or extent of T cell proliferation.
Identifier: GO:0042130
Synonyms: down regulation of T cell proliferation; down-regulation of T cell proliferation; downregulation of T cell proliferation; negative regulation of T lymphocyte proliferation; negative regulation of T-cell proliferation; negative regulation of T-lymphocyte proliferation
Parent terms: is a regulation of T cell proliferation; is a negative regulation of lymphocyte proliferation; is a negative regulation of T cell activation
Regulates: negatively regulates T cell proliferation
Child terms with annotated genes: negative regulation of immature T cell proliferation (6); negative regulation of activated T cell proliferation (13); negative regulation of T cell homeostatic proliferation (1); negative regulation of alpha-beta T cell proliferation (14)
